Dysautonomia like disorder
Homo sapiens, Enrichr library Rare Diseases AutoRIF ARCHS4 Predictions

Set type: genes associated with a disease
Resource: https://amp.pharm.mssm.edu/geneshot/

Genes (200):
KNDC1, BRSK1, MAPRE3, ATN1, ABR, IQSEC3, OPALIN, KCNT1, GNAO1, CERCAM, KCNJ10, HAPLN2, SPTAN1, UNC5A, ZER1, ACAP3, FBXL16, BSN, MAP3K10, SLC8A2, ZC3H7B, MAPK8IP1, PLEKHB1, MAP1A, SEPTIN5,
MINK1, PIP5K1C, CPLX1, KCNS1, TMEM151B, KLC2, NDRG2, ERMN, ABCA2, SPTBN4, ZCCHC24, PCDHGC5, PKD1, DNAJC6, NCS1, AGAP3, SLC1A2, GABBR1, MAG, KCNH3, PSD, RIMS3, PNMA8B, FMNL2, CHN1,
DLG4, AGAP2, MEGF8, CAMK2A, CEND1, SYN1, LGI3, PLEKHM2, KCNA2, KIAA0513, WBP2, STX1B, IQSEC2, VSNL1, HPCA, SLC17A7, THRA, CNTNAP1, SCAMP5, TPPP, PACSIN1, SORT1, SNCB, CLSTN3, MBP,
CAMK2B, CADM4, CASKIN1, MTURN, LMTK1, ATP1A3, SLC25A23, SV2B, ITPK1, SYN2, YWHAG, YWHAH, PLXNB3, RUNDC3A, CHRM1, PDZD4, CADM3, SLC22A17, ARF3, GALNT17, PTGDS, NPTXR, NRXN2, CCK, THY1,
SBF1, TEF, FGF1, SYNGR1, QDPR, CAMKK2, SLC12A5, TUBB4A, FAIM2, PHYHIP, ARHGEF4, VAMP2, GPRC5B, DNAJB2, ARL8A, SLC6A17, DIRAS1, NACC2, TOM1L2, ADGRB2, MAPK8IP2, GIT1, DNM1, FAM131B, DBNDD2,
RAP1GAP, APLP1, NGEF, PPP2R2C, ARHGEF25, KCNQ2, RAPGEF4, CAMTA2, KCNJ9, PPP3R1, LYNX1, CALM3, CPLX2, CDC42BPB, IGSF8, B3GAT1, GDI1, PAQR6, CLIP3, ANKRD24, CA11, HCN2, DAAM2, EPB41L1, KCTD2,
KIF5A, SNPH, CHD5, KCNJ4, ADAM11, SNAP25, CARNS1, IDS, PRKAR1B, CDK18, KIF1A, TOLLIP, ADORA1, LMTK3, FAM168A, MTSS2, TMEM235, SIRPA, CLIP2, FAM163B, CNP, ARHGEF11, UNC13A, TMEM151A, SEPTIN4,
GPR37, STXBP1, MAPK8IP3, RP5-1187M17.10, GAS7, AK5, CABP1, MOBP, DGKZ, JPH3, CTIF, NRGN, BCL2L2, SYP, ASPNAT, NCDN, GABRD, ATXN7L3, MOG, GRIN1, GNB1, RPH3A, HPCAL4, RAB6B, ATP2B2
